some die during first instar larval stage
Drosophila melanogaster, FlyBase phenotype annotations (phenotypic class, or the anatomical structure affected)

A phenotype of a population that is the death of a significant proportion of animals in that population during the first instar larval stage.

Identifier: FBcv:0002021
Parent terms: is a some die during larval stage
Child terms with annotated genes: majority die during first instar larval stage (25)
Aspect: phenotypic class

Genes whose perturbation gives this phenotype (105):
- bon (bonus): bon<S024108> (recessive) PMID:15545640; bon<S043420> (recessive) PMID:15545640
- Npc1a (Niemann-Pick type C-1a): Npc1a<1> PMID:18579730; Npc1a<RNAi.cHa> PMID:16221727; Npc1a<1> (recessive) PMID:16221727; 1 more
- l(3)R70 (lethal of Roberts 70): l(3)R70<1> PMID:825718
- Hsp60C (Heat shock protein 60C): Hsp60C<1> PMID:16385159
- lolal (lola like): lolal<k02512> (recessive) PMID:12556479; lolal<k11212> (recessive) PMID:12556479; lolal<k07907> (recessive) PMID:12556479
- Syx7 (Syntaxin 7): Syx7<1> (recessive) PMID:16258546
- l(3)72Fa (lethal (3) 72Fa): l(3)72Fa<4A2> (recessive); l(3)72Fa<1A3> (recessive)
- ND-ACP (NADH dehydrogenase (ubiquinone) acyl carrier protein): ND-ACP<920> (recessive) PMID:17855510
- HipHop (HP1-HOAP-interacting protein): HipHop<unspecified> (recessive) PMID:21383184
- scny (scrawny): scny<Df> (recessive) PMID:19217892
- tsr (twinstar): tsr<Δ96> PMID:16571634
- mtg (mind the gap): mtg<S084910b> (recessive) PMID:17901219
- Taf3 (TBP-associated factor 3): Taf3<4> PMID:18367556; Taf3<3> PMID:18367556
- ttm50 (tiny tim 50): ttm50<IE1> PMID:17435247
- mRpL55 (mitochondrial ribosomal protein L55): mRpL55<tmb13> PMID:15894314
- rdx (roadkill): rdx<5> PMID:16651542; rdx<1> PMID:16651542; rdx<4> PMID:16651542
- Upf2 (Upf2): Upf2<14J> (male) PMID:24429422
- l(3)R159 (lethal of Roberts 159): l(3)R159<1> PMID:825718
- milt (milton): milt<33-853> PMID:23314018
- Brms1 (BRMS1 transcriptional repressor): Brms1<074-4> PMID:23707898; Brms1<050-2> PMID:23707898; Brms1<086-2> PMID:23707898
- Uba5 (Ubiquitin-like activating enzyme 5): Uba5<CR00497-TG4.2> (female) PMID:38079206; Uba5<CR00497-TG4.2> (male) PMID:38079206
- Acsl (Acyl-CoA synthetase long-chain): Acsl<KO> (recessive) PMID:21307243
- Vha68-2 (Vacuolar H[+] ATPase 68 kDa subunit 2): Vha68-2<P67> PMID:15855386; Vha68-2<S6> PMID:15855386
- sqh (spaghetti squash): sqh<AX3> (recessive) PMID:14657248
- mesh (mesh): mesh<f04955> PMID:22854041
- Upf1 (Upf1 RNA helicase): Upf1<26A> (male) PMID:24429422
- ush (u-shaped): ush<VE27> PMID:18773887
- l(3)ED220-2: l(3)ED220-2<3A2> (recessive); l(3)ED220-2<6B2> (recessive)
- l(3)R45 (lethal of Roberts 45): l(3)R45<1> PMID:825718
- Spp (Signal peptide peptidase): Spp<6> (recessive) PMID:15716490
- Src42A (Src oncogene at 42A): Src42A<k10108> PMID:20808771; Src42A<E1> PMID:16469972
- Xbp1 (X box binding protein-1): Xbp1<k13803> (recessive) PMID:17206451
- nom (numerous disordered muscles): nom<557> PMID:29187506
- hyx (hyrax): hyx<EY06898> PMID:16630820
- l(3)R33 (lethal of Roberts 33): l(3)R33<1> PMID:825718
- Tbp (TATA binding protein): Tbp<f00190> (recessive) PMID:21653638
- l(3)R88 (lethal of Roberts 88): l(3)R88<1> PMID:825718
- fry (furry): fry<1> PMID:38479391
- Taf4 (TBP-associated factor 4): Taf4<1A4> (recessive)
- Opa1 (Optic atrophy 1): Opa1<EY09863> PMID:16713954; Opa1<s3475> PMID:16713954
- Sumo (Small ubiquitin like modifier): Sumo<04493> (germline clone) PMID:19529778
- RpL15 (Ribosomal protein L15): RpL15<3> (recessive) PMID:15687284; RpL15<72> (recessive) PMID:15687284
- Coq2 (Coenzyme Q biosynthesis protein 2): Coq2<152-2> (recessive) PMID:21703546
- l(3)R142 (lethal of Roberts 142): l(3)R142<1> PMID:825718
- l(3)R73 (lethal of Roberts 73): l(3)R73<1> PMID:825718
- VhaSFD (Vacuolar H[+]-ATPase SFD subunit): VhaSFD<EP2215> PMID:15855386
- uri (unconventional prefoldin RPB5 interactor): uri<110b> (recessive) PMID:18412953
- Vhl (von Hippel-Lindau): Vhl<1> (recessive) PMID:20388653
- kibra (kibra): kibra<4> (recessive) PMID:20159600; kibra<1> (recessive) PMID:20159600; kibra<2> (recessive) PMID:20159600; 1 more
- Mrtf (Myocardin-related transcription factor): Mrtf<ko> (recessive) PMID:15314239
- alphaSnap (alpha Soluble NSF attachment protein): αSnap<G8> (recessive) PMID:15102912
- l(3)R26 (lethal of Roberts 26): l(3)R26<1> PMID:825718
- so (sine oculis): so<D> (recessive) PMID:16125693
- Sec23 (Secretory 23): Sec23<9G> PMID:20520821; Sec23<CK> PMID:20520821
- garz (gartenzwerg): garz<EP2028> PMID:22302994; garz<EMS667> PMID:22302994; garz<Δ137> PMID:22302994
- Polr2D (RNA polymerase II subunit D): Polr2D<d189> PMID:16135810
- eIF3e (eukaryotic translation initiation factor 3 subunit e): eIF3e<173-1> (recessive) PMID:18493598; eIF3e<10547> (recessive) PMID:18493598
- Prp38 (pre-mRNA processing factor 38): Prp38<E1> (recessive) PMID:18765666
- ppan (peter pan): ppan<j6B6> PMID:10359593
- kdn (knockdown): Cs1<A>; Cs1<B>
- Galphaq (G protein alpha subunit q): Gαq<f04219> PMID:16899722; Gαq<221c> PMID:16899722
- Cdc45 (Cell division cycle 45): Cdc45<A>
- Btk (Bruton tyrosine kinase): Btk<k05610> PMID:16469972
- Fer1HCH (Ferritin 1 heavy chain homologue): Fer1HCH<00451> PMID:20628369
- Trf2 (TATA box binding protein-related factor 2): Trf2<G0071> PMID:17948312
- Cyt-c-p (Cytochrome c proximal): Cyt-c-p<k13905> PMID:16362035
- l(3)R18 (lethal of Roberts 18): l(3)R18<1> PMID:825718
- lute (lute): lute<KG02251> (recessive) PMID:18855900
- CG2747 (uncharacterized protein): Heatr5<1> PMID:37872872
- Ppcs (Phosphopantothenoylcysteine synthetase): Ppcs<33> (recessive) PMID:18407920
- l(3)R78 (lethal of Roberts 78): l(3)R78<1> PMID:825718
- l(3)R112 (lethal of Roberts 112): l(3)R112<1> PMID:825718
- l(3)R350 (lethal of Roberts 350): l(3)R350<1> PMID:825718
- sals (sarcomere length short): sals<f07849> PMID:38198522
- Hand (hand): Hand<173> (recessive) PMID:17904115
- eIF4E1 (eukaryotic translation initiation factor 4E1): eIF4E1<67Af> PMID:15649359
- EC497: EC497<EC497> PMID:16507586
- ewg (erect wing): ewg<A>; ewg<B>
- Tctp (Translationally controlled tumor protein): Tctp<h59> (recessive) PMID:17301792
- fzr (fizzy-related): fzr<CR00643-TG4.2> (male) PMID:34788397
- Hph (HIF prolyl hydroxylase): Hph<1> (recessive) PMID:20811646; Hph<1> PMID:16179946; Hph<02255> PMID:16179946; 1 more
- Vha55 (Vacuolar H[+]-ATPase 55kD subunit): Vha55<S120813b> PMID:15855386; Vha55<14> PMID:15855386
- Nmnat (Nicotinamide mononucleotide adenylyltransferase): Nmnat<Δ4790-2> PMID:17132048; Nmnat<2> PMID:17132048; Nmnat<1> PMID:17132048; 1 more
- Nuak (Nuak family kinase): Nuak<K99R.UAS> PMID:37713608
- ab (abrupt): ab<clu-1> PMID:15363392
- l(3)R102 (lethal of Roberts 102): l(3)R102<1> PMID:825718
- CG6066 (uncharacterized protein): Nkap<1> PMID:38059855
- Sec8 (Secretory 8): Sec8<Δ1> (recessive) PMID:16351720
- Pex5 (Peroxin 5): Pex5<MI06050> PMID:30389805
- Tif-IA (Tif-IA): Tif-IA<KG06857> PMID:18086911
- hpo (hippo): hpo<KC221> PMID:14502294; hpo<KS240> PMID:14502294; hpo<KC202> PMID:14502294
- Rab11 (Rab11): Rab11<EP3017> (recessive) PMID:16172984
- l(3)R52 (lethal of Roberts 52): l(3)R52<1> PMID:825718
- ATP6AP2 (ATPase H+ transporting accessory protein 2): ATP6AP2<5-HA-1890> PMID:20579883; ATP6AP2<EY03616> PMID:20579883
- l(3)68Bf (lethal (3) 68Bf): l(3)68Bf<1> PMID:825718
- mol (moladietz): mol<e02670> PMID:20567495
- fwe (flower): fwe<DB56> PMID:19737521
- IKKepsilon (I-kappaB kinase epsilon): IKKε<4> (recessive) PMID:16540511; IKKε<2> (recessive) PMID:16540511; IKKε<5> (recessive) PMID:16540511; 3 more
- Prosalpha6 (Proteasome alpha6 subunit): Prosα6<27A> (recessive) PMID:16079224; Prosα6<LA1> (recessive) PMID:16079224
- Pcyt1 (Phosphocholine cytidylyltransferase 1): Pcyt1<299> PMID:14536058; Pcyt1<179> PMID:14536058
- Ns2 (Nucleostemin 2): Ns2<108> (recessive) PMID:20944412; Ns2<51> (recessive) PMID:20944412
- dre4 (dre4): dre4<KO1> PMID:36255738
- Fer2LCH (Ferritin 2 light chain homologue): Fer2LCH<00035> PMID:20628369; Fer2LCH<neo60> PMID:20628369
- Sec24CD (Secretory 24CD): Sec24CD<1> PMID:20520821; Sec24CD<IP> PMID:20520821
- l(3)R4 (lethal of Roberts 4): l(3)R4<1> PMID:825718

Further genes annotated to more specific terms (25):
Pi4KIIIalpha, cbt, slmb, tup, SPARC, Manf, Apoltp, Ykt6, tpr, Oatp74D, Treh, Ca-beta, SdhA, NUCB1, LanB1, KdelR, Top2, RpS2, Catsup, Tango1, Inx2, usp, Gas41, cpa, Irp-1A
